Gene set: UBQLN1
Species: Homo sapiens
Database: Harmonizome dataset Pathway Commons Protein-Protein Interactions
Description: ubiquilin 1. This gene encodes an ubiquitin-like protein (ubiquilin) that shares a high degree of similarity with related products in yeast, rat and frog. Ubiquilins contain an N-terminal ubiquitin-like domain and a C-terminal ubiquitin-associated domain. They physically associate with both proteasomes and ubiquitin ligases, and thus are thought to functionally link the ubiquitination machinery to the proteasome to affect in vivo protein degradation. This ubiquilin has also been shown to modulate accumulation of presenilin proteins, and it is found in lesions associated with Alzheimer's and Parkinson's disease. Two transcript variants encoding different isoforms have been found for this gene. [provided by RefSeq, Jul 2008] (NCBI Entrez Gene Database, 29979)
Link: http://www.ncbi.nlm.nih.gov/gene/29979
Set type: interacting protein
Association: protein-protein associations from low-throughput or high-throughput protein-protein interaction data
Measurement: association by data aggregation

Genes (422):
UNK, SRP68, SPTBN1, EFHD2, CAPZA1, PLCD3, GIT2, VCP, ABCC2, FAS, APEX1, STX3, CYFIP1, ACTN4, KHDRBS1, PHGDH, RAP1GDS1, TFF1, AXIN1, PRKDC, STRN3, AIMP1, SET, RTL8C, EHD4,
BCL2L10, KPNB1, RAB15, USO1, FCSK, PSMD14, EFEMP2, MYH14, ACTN1, RAD23B, COPB1, BZW1, SEM1, TRIM32, OSBP, XPOT, ENO1, TLN1, RACK1, PDCD10, ST13P4, CHRNA4, RCC2, USP34, SRP14,
MVB12A, AP2B1, PPP1CA, CHMP2A, CCDC22, RAB11A, SERBP1, WDFY1, RAC2, LTN1, DCTPP1, UBE2C, PLA2G4A, DTYMK, DNAJB2, DCTN2, MTHFD1, GPA33, MYH9, PDIA3, GSK3B, PRKCA, GNB1, EPB41L2, GABRB2,
GABRD, XPO1, ANXA2, PLCB3, SEC23A, UBC, SPARC, PSEN1, SGTA, ARFGEF2, MYO1E, RAD23A, CSK, CD9, XPO5, PSMA1, CAPZB, COPS2, ORAI1, ARF1, NCAPG, CLTCL1, TNFRSF1B, HSPA13, COPS7A,
UCHL3, MAPK1, PSMD3, COPA, MYL6B, PPIB, SFXN1, COPS3, SMG1, FGF7, ANP32B, ARL2, STAT3, P4HB, COPZ1, MAPK8, NPY, MYO1F, CSE1L, STAT1, TTC39B, MYO1C, C11ORF48, AGR3, ARCN1,
COPG1, PNMA1, C11orf58, CD99, MAP7, AP3D1, CHRNB4, PLS1, COPS5, ATXN3, PPIA, FLNA, PDCD6, MINPP1, IQGAP2, CD47, WNK1, AP3S1, PYGB, HSPA1L, MX1, VPS4B, RBMS1, CHGB, RIGI,
ARRB1, ZWILCH, MSN, PSEN2, TNPO1, MYO1B, G6PD, ASCL1, RAB5C, SNX2, VPS35, NEDD4, C1QA, ANPEP, ATP6V1A, TICAM1, GKAP1, ATP6V1E1, PPL, PSMD4, LGALS4, TNFRSF1A, UBE2O, CBS, RIC8A,
CAND1, ECPAS, ACTA2, ESYT1, RASSF5, PRPS2, SUPT16H, TFRC, IQGAP3, F8, AHNAK, TMEM37, GLMN, RSU1, PLAAT3, VPS26A, NPM1, FASN, OLA1, GABRA3, UNC45A, AGR2, SMAD9, ATP6V1C1, PSMA5,
UBQLN2, BAG6, COG4, PFKFB2, HERPUD1, DSTN, CFL1, IQGAP1, HUWE1, HGS, ITGB3, UBE3A, COPS8, DYNC1H1, STAM2, MAPK3, FNTA, MAP1LC3A, NDE1, PCBP1, CD46, FBXO25, NAP1L1, UBXN1, LAP3,
E2F1, ATP6V1H, KLHL42, SETD3, COASY, SEPTIN9, GABRB3, COPS7B, RAB7A, SERPINB1, ACTG1, PRPF40A, PYM1, HNF4A, ANXA7, COPG2, CLNS1A, FANCI, STIP1, PSMD2, GABRA6, PLIN3, HK2, UBQLN4, CES2,
SERPINB6, ACACA, SART3, RAC1, CSTF2T, MYL12B, PFKM, NBL1, SELENBP1, UBA1, IPO4, BABAM2, IFRD1, TP53I3, UBE2D1, ZG16, ILF3, COG6, PLEC, GPN1, RNF185, ZNRD2, SPTAN1, STARD10, UBA52,
ARHGDIB, SRP72, PIP4K2C, UBL4A, PSMA6, TKFC, TRIM28, DNM1L, ARHGAP1, PCNA, TMCO6, TARDBP, MROH1, HES1, ZRANB2, COG1, COPS6, PTER, PSMA2, MYH11, ATP6V1B2, KNTC1, PRDX1, RAB11B, NTPCR,
MYO6, COPB2, TAGLN2, ALYREF, XPO7, SEPTIN2, PFKP, RAB5B, MYC, UBE2B, UBE4B, ITGAV, KLC4, NADSYN1, ELMO1, FLNC, AHCYL1, TPM3, PLAA, BPNT1, PSMC2, RARA, KLC1, PTN, FLNB,
RAB10, RDX, FNTB, CASP10, PKM, GNE, GABRB1, HMGB1, PARVA, PLEK2, ZW10, UBE2A, PPP5C, SEPTIN7, SNRNP70, TAF1, BZW2, CUL2, COPS4, GNPDA1, MAX, GDI1, WDR11, RPS27A, DNM2,
CLTC, RTL8A, HYPK, PDXK, ASAH1, GAPDH, XPO4, EZR, GABRA1, ACTB, MYL6, ACSS2, CCNB1, CHRNA3, TPT1, STMN3, VSNL1, LASP1, KIF5B, SH3GL2, IPO5, UBL7, EPS15L1, MTOR, UBE2D2,
SCP2, VAC14, FZD7, EPS15, NUBP1, ANXA11, TMPO, PPP2R1A, DRG1, SEC31A, SNX1, SERPINI2, NCKAP1, CAPG, USP9X, TALDO1, FIG4, HERC3, DNAAF5, FUBP1, CASP3, CUL3, SCG2, CLTA, RAN,
PFKL, CUL4A, UBXN4, EP300, EXOC4, PAICS, PPP2R2A, GABRA2, EHD1, APP, OXSR1, CAPZA2, FANCD2, CSTF2, ACSL4, LDHA, COMMD5, INSIG2, HTT, AP1B1, ADRM1, LDHB
